# ZNF707

Organism: Homo sapiens
Source: Harmonizome dataset JASPAR Predicted Human Transcription Factor Targets 2025
Set type: transcription factor
Association: target gene-transcription factor associations predicted using known transcription factor binding site motifs
Measurement: association by computational motif search

zinc finger protein 707.  (NCBI Entrez Gene Database, 286075)

Genes (2500):
SLC39A13-AS1, CFAP410, IGLON5, FXYD6-FXYD2, ZBED1, DHRSX, PRR20E, TVP23C-CDRT4, IGSF3, H3C7, BRD3OS, GNG7, BSPH1, GLT1D1, ARF3, REPS1, CTAG1B, TAOK3, H4C15, PKMYT1, EDF1, CT45A8, NFATC1, HPN, RORA,
KRTAP5-11, AIFM2, KLK6, CTDSPL, TBCD, QTMAN, LYPD2, GDF11, SPNS1, HNRNPC, SHTN1, PABPC1L2B, LYNX1, TPSG1, PDE4C, RAB3B, KCNH8, LMX1B, MTA2, ZNF846, PITX3, INCA1, GMEB2, PPP1R1A, SLC75A1,
TFR2, CRLF1, PHF23, TNNT1, NEFH, LYNX1-SLURP2, TOR1A, AK8, CERS1, ABL2, NOTCH2NLB, SEC14L3, DNM1, SLC6A4, PDZD2, SLC6A20, NCAPH2, TELO2, SHANK3, LRIG1, TNNI3, POLGARF, CLSTN1, ASAP3, ZNF629,
TLE2, STARD7, CELSR3, NLRP2B, GOLT1A, UNC13D, NCCRP1, PLCXD1, TUBB, H2AC11, CCM2, CST3, TUBGCP2, DARS1, STYK1, H2BC4, DBN1, TSTD1, RARRES2, SH2D5, NOTCH4, TOX3, SNX32, POTEF, DOP1B,
AGPAT2, NTAQ1, HDDC2, AURKAIP1, GTPBP3, ANO8, HID1, TNIP2, RRAD, RGS9BP, SHD, KLHL26, RNF212, ADGRB1, PEAR1, GPR179, RBM14-RBM4, NHSL3, GPR173, RAX, ZNF784, TTC12, ZNF197, TNS3, MYBPC2,
ANKRD36B, KCNB1, ZNF395, CD177, CLTCL1, ETF1, GTPBP6, UBE2Q1, CALY, COPZ2, HDHD2, LRRC42, TMEM253, ZNF557, MBD3L3, SPDEF, DDN, OLFM1, CT45A7, CEP57, CSNK1D, CT45A10, SLC7A14, MSRB1, SH3D19,
INA, BAG1, TGFBRAP1, SLC48A1, LOC102724428, ANXA8L1, VIPR2, DNAAF3, TSPAN32, MARCHF9, PCGF3, DMPK, PPP1R1B, ZNF513, TRPM4, SLC7A10, SLC17A7, MED16, LONP1, NMNAT2, ST20-MTHFS, MEIS3, TSSK3, SNX29, KCTD10,
UBE3B, LMF2, NABP2, LAMA1, LOC107987479, MAGEA1, ANKRD36C, PCBP3, MUC21, SLC25A47, SPMAP2, PPIP5K1, CORIN, FLRT1, FAM9A, TMEM275, SIK3, SACK1H, ARGLU1, CDKN2A, PRRT4, PDE2A, TAMALIN, CYTH1, FXYD5,
LRRC4B, DEAF1, ALPP, SUMO2, RHOD, DAB2IP, SLC25A37, KRT18, SMIM43, TCF19, CCHCR1, PTPRH, CDK19, NPIPA2, SYT13, KDF1, PLPP2, KLHL21, SRCIN1, TMC4, SYCP2, TMEM132B, SPINT4, FBXL16, RAD21L1,
NEXMIF, UNC79, BTBD7, BAHD1, MRPL30, PRICKLE1, CORO1C, ZBTB47, B4GALNT1, INO80, CCZ1B, PMAIP1, CARTPT, KYAT1, C1QTNF5, INO80D, DLEU7, PCSK7, RNF214, CYP27C1, NEURL1B, GPRC5B, ANKRD65, S100A4, S100A3,
C1D, SYNGAP1, BAIAP2, DENND4B, SOCS1, RILPL1, PHYKPL, AKIP1, MSANTD3-TMEFF1, NOL3, PRSS36, SLC34A3, TADA2B, CDH20, MEGF6, LDHD, MIEN1, MPZ, SIRPA, NPY4R2, SCN9A, ELFN2, KRTAP10-4, SEMA6B, KRTAP5-2,
EOLA1, MISP, DDRGK1, ZNF146, TTC21A, ZNF787, TNS1, WFIKKN1, DRC5, POFUT2, TMEM59L, TEDC1, NOTCH3, CNOT3, THOC7, RHBDF2, RCAN2, RNF224, MTCH1, MTMR9, TMEM239, NPIPB2, SYT5, PRAMEF19, SLC25A23,
GPR139, PRAMEF18, FHOD1, EEPD1, VPS37B, ADGRE3, KCNJ11, NUDT16, CRHR2, MMP24, ZNF367, MAGOHB, TUSC2, FKRP, IGF1R, PRKCA, NRAS, CCL16, E2F8, PIM2, ZNF274, CASTOR2, SAMD14, RPS6KA5, ARL17B,
GNG13, MAP3K12, GYS1, NIPSNAP1, CHPF2, SYNCRIP, RPS6KA3, SV2C, PSG8, RPP25, IL3, HUNK, ZFR2, RAPGEFL1, IQANK1, GLDC, SCAF1, GNPDA1, HYAL3, NAA80, SMARCD2, ISOC2, SERPINA1, CABLES2, CPNE1,
FOSL1, HMGA1, EPHA6, DRC4, H3C13, SPRYD3, WASL, FAM171A2, PPP1R3F, NGF, SLC25A15, DPEP2, TMEM255A, LONRF3, MXD3, TTC9B, ONECUT2, NID1, IGDCC3, RAPGEF1, RASA4, CFAP46, PTPMT1, KMT2B, PIP4K2B,
LEPROT, RIMS2, RFFL, STXBP6, FEV, PTGER1, TTC39A, ASMTL, NRN1L, DOCK6, CBLN3, MMACHC, GPBAR1, MYOG, ACADVL, AMDHD1, ATOSB, TMEM141, XAB2, UBE2M, DOCK11, FAM174C, TCF7L2, HDAC10, GALNT18,
SLC23A1, CERS6, B4GALT2, KRTCAP2, TRMT61A, RIMBP3C, RIMBP3, STK24, DNER, MAP4K5, TMEM87B, PXMP2, MFSD12, DPEP3, PRKAR1B, POLK, DCHS1, STX2, ATP6V1E2, FERD3L, DLK2, RBL1, DGKK, SPTB, RGS11,
CTAG2, SMIM1, HAUS7, PRXL2B, LHX6, OTOP2, TCL1B, PDHX, KHDC4, NSUN5, CHRNB4, DENND2B, KRTAP5-3, TRAPPC1, ZBTB26, CSRNP1, NTN3, MECOM, DOK7, NOL6, GRIN2C, PTGS1, PANO1, MYCBP2, BEX2,
CNTFR, NCKAP1, ADAMTS7, NPLOC4, MUC6, LGALS7B, FAM168A, KRTAP5-1, ZBTB9, HOMER3, CABP7, KRT19, TMEM160, DUSP9, CHTF8, DERPC, SLC6A3, PRSS8, NBPF10, TEC, POLG2, MED8, TAPBPL, SRL, KCNJ4,
KRTAP5-7, EGFL7, TULP1, EPPK1, GALP, KMT2D, ZNF333, ERCC8, YPEL2, TMEM114, TSPAN31, GGN, FLOT2, FAM131A, PKD1, COX6B2, ZSWIM6, KLF1, SLC9D1, HSD17B4, TNFSF14, PPP6R2, ARHGEF7, NEMP1, FBXW7,
BCL11B, PNMA6F, INPP5A, CYP11B2, SIGMAR1, CRISPLD1, PLTP, SYT6, PRKCSH, QDPR, USP44, ZSWIM9, AP2A2, RANGAP1, ARPC3, NAT9, CD34, KHSRP, ZNF81, NPRL2, CLASP1, DEPDC4, GPATCH2L, NDRG1, YWHAB,
NR0B1, PRDX5, CCDC184, ARL3, SFXN2, SLIT3, GNG12, ARMC10, MPG, PRKACB, CCDC122, GUCA1ANB-GUCA1A, VAV2, PPM1J, HS3ST6, NR3C2, ASB7, FLCN, GPRIN2, MBD5, NLRC5, ZYX, HLA-DQB2, CMTR2, FCER2,
IL17REL, KCNIP2, TP53RK, GALE, GAK, MYBPC3, ATXN7L3, LTBP3, PCOLCE, LRRC20, ZNF250, YIPF7, LBX2, PUM2, TPGS2, METRN, PROSER3, HSPB6, SLC18A2, EXOC3L2, OTOS, MORF4L1, THAP11, ZFPM1, GEMIN7,
SRP14, RNASE3, IFITM10, CTRB1, PSAPL1, COL16A1, NSD2, BLOC1S2, THRB, PNKD, CDON, USP49, SEPTIN6, AFAP1, CRYGN, RNASEH2A, TLX2, NFAM1, RGL3, RTN1, KRTAP10-10, TMCC1, TTC9, BCL6B, DHRS12,
GAS2L2, STMN4, RHPN2, ST8SIA6, UBE2O, ABHD8, ASIC4, NGB, SPATA17, S100A10, MAP4K2, PHPT1, ECE1, AKR1B10, PWWP2A, TRPM5, SDF4, PAQR7, CACNA2D3, HDAC4, MUC12, AGPAT3, MLXIPL, GRIPAP1, ZDHHC3,
TNXB, TYSND1, CABP2, L1CAM, RASAL1, ONECUT3, RAP1GAP, ANAPC4, RASA4B, KLF10, BAK1, RNASET2, MOB2, LRPAP1, GRIN3A, IAH1, DGAT1, TIPE1, OLFM2, P2RX2, ARL4C, LMNB2, TIRAP, LHX3, PCYT1A,
SUN1, NBAS, CYP2U1, DSCAML1, AK3, AGPAT4, ANO9, ANO4, NAGLU, RBM24, MAP3K9, TCAF2, CARMIL2, SEMA7A, TMEM41A, NDUFB9, FADS6, RAB40B, COA7, JPH1, AQP7, LSM1, COLEC12, HCST, PER3,
ADAMTS16, NSMF, SLC7A4, SIGLEC6, ZNF71, SLC25A29, SOAT2, BLACAT1, CATSPER4, SQLE, NANOS1, TXNDC5, CA14, MPC1, FANCC, FOLR2, OPLAH, CHADL, PDZK1IP1, ZNF524, CLDN7, SPDYE10, SLC2A4, CTSW, RAB2B,
MEAF6, DUSP13B, FYCO1, LZTS3, A4GALT, NPIPA3, RENBP, TUT4, CCDC28B, NAALADL1, PRRT2, GAST, PANX2, DCAF8L1, MAD1L1, GH1, AP3B1, RAX2, KIAA0319L, TRIM46, CYBA, WDFY3, FLT4, PBX4, ANK3,
DEFB123, RBM39, EEF2, BRIP1, VPS9D1, MROH5, RAB6B, KDELR3, PPAN-P2RY11, RBFA, DNAJC27, PPP1R9B, EHMT2, PSMD13, SIRT3, MEGF11, SHANK1, CERK, PRELID3B, RFWD3, HDDC3, TRAM1, FERMT1, NR4A3, TMEM161A,
CARD11, IFT25, IGFBP6, HHATL, PTK6, NFYB, SPO11, H2AB2, ELL, PSG5, SYT12, CPNE2, PIGA, ARID4B, SAMD4A, USP54, AP2S1, PSG11, ANKRD44, IFI30, IRF2BPL, ZNF200, GGTLC1, KLK15, EXOC3L4,
TCAP, HACD2, CREB3L4, AKAP10, KATNBL1, NKPD1, HJURP, USH1G, HYOU1, KRTAP10-11, FTL, CNTROB, CCDC158, CST5, ARFGAP1, ZNF385A, ZMYM3, SFXN3, AKT1, TMEM272, PRSS53, KNDC1, NAT8, NPHP4, LENG9,
P2RX3, MYZAP, SCGB1C2, CHRNE, SLC24A3, TDRP, PGAP3, PCNX4, ISLR2, ARFGAP2, C3, TNNI2, BAZ2A, ZZZ3, CD24, CELF3, FBXO44, FZD7, TMUB1, CRX, ZKSCAN2, PABPN1L, DXO, FIZ1, ACSS1,
PTGIR, ADNP2, DTNBP1, FRRS1L, ANKRD63, DSC3, NDUFAF2, CCNI, EGFR, ELMO3, KIF12, PNMA6E, TSC22D4, PYGM, PABIR1, TCN2, PES1, SLC25A5, LOC390937, SLC12A8, NCOA6, SHMT2, TERT, ALS2CL, PPY,
ZNF77, SLC12A9, FSTL3, VKORC1L1, TMEM86B, ENO3, KIRREL2, ATXN1, RNF44, SLC5A1, NT5C2, APH1A, KIAA0040, CLIC3, CWC22, TBL3, DPP7, PRSS56, HMGCS1, RFX4, SZT2, ALKAL2, PLCB3, INAVA, NKAIN2,
FAM193B, IPO4, LARP6, HOXA7, MYOZ3, ZNF384, THOC3, GALT, SLC44A4, KNCN, ARTN, NPFFR1, MELTF, RHOC, FAM131B, TMEM120A, MTMR4, ENKD1, MAGEA4, ATXN3, CMTM5, DISC1, FSTL1, ZC3H7A, ELANE,
DNLZ, SAP130, PRNP, NIPAL4, CCT3, TSPAN11, ACKR2, HIGD1A, NES, CXCL1, RHBDL1, CD63, STX6, FZD9, DCUN1D2, POC1B-GALNT4, WDR83OS, OPCML, SLC38A12, PHKA2, LARGE2, TENM4, RRM2B, MEF2D, E2F5,
TRIR, NAB2, INHBE, PPM1F, VMA12, ADAMTSL4-AS2, TAS1R3, LY6L, EVA1B, ETV2, C1QTNF6, CBX6, SPIB, CSNK2A2, ILRUN, SLC2A7, LGALS12, BTC, FBN1, TMTC1, MUC1, FRAT1, CTDSP2, FAM89A, CNTNAP1,
EEF1AKMT2, MAX, P3H4, SCN3B, DZIP1L, UBE2L6, TLR5, TMEM221, TLK1, NDUFA2, LHX5, CHD9NB, P2RY8, CATSPERD, USP42, XDH, NBPF14, ERLN, DESI2, SOCS6, SLC7A1, ZNF281, CARD9, LARP4B, MRI1,
FKBP10, CCDC12, TOR1AIP1, LAMTOR3, CLDND2, JRK, ZFAND2A, ELMO1, EPHB6, CNKSR3, TRERF1, NOVA2, LCAT, TINAGL1, RNPEPL1, DMRTC1B, CHURC1-FNTB, IZUMO4, SDHAF2, FBXO46, POMGNT2, TNS4, NPHP3, APOA5, PLCB2,
ATP2B4, RIMBP2, ALG10B, LRCH2, STON1-GTF2A1L, MYO7A, SLC15A3, TANGO2, ARVCF, LGALS9C, CSTB, TPSAB1, PM20D1, GRIN2D, KDELR1, TRABD, STK25, SBK2, KRT86, FBXL14, WDR38, CD151, MMP28, MSH5, TM4SF5,
ASB1, NACC1, PCSK4, CRMP1, DACT2, VPS37C, CACNA1H, SYP, TRMT112, FGD1, DMKN, NXN, PHACTR3, KIAA1217, GGT1, GORASP1, SP3, CFAP45, RASGRP2, ULK1, CFC1B, PCDHA6, FXYD3, LTBR, RBM12,
GAL3ST3, RNF141, DPPA4, AMH, CYP11A1, NRBP2, NCOR2, RNGTT, RAI1, FANCF, SLC2A5, UNC13A, SVBP, ALAD, C1QL1, EHBP1L1, UAP1, GGA1, TBC1D16, PRPH2, NTN4, LTF, COL8A2, RUVBL2, FAM25G,
A3GALT2, PURG, SRSF12, NALF1, GNRH2, PPP1R3D, RIPOR3, SCT, LRRN2, GUF1, ARHGAP30, TPPP, ZFP36L1, COX5B, SCAMP5, CCDC40, DCSTAMP, SEC16A, PSMC5, PRR5-ARHGAP8, URB2, MEX3A, FAM135B, AP4B1, NTSR2,
ZBTB2, HOXB2, GPT, MTERF3, COPG2, PVR, MKKS, COPS9, CYB5A, ZBTB20, TTYH2, TGFB3, RABEP2, TBC1D3I, HOXB9, CCSAP, DDI2, IRAG1, LSM14B, ADAM11, EVPL, UBE2G1, CHEK2, INPP4B, LRFN1,
KIN, ATP5F1C, TMEM14B, APBA1, CYFIP1, FBXO36, XPO1, UBL4A, WRN, LYPD8, RPL15, AFF2, SHISA6, AANAT, ACVR1C, MYO9A, ZC3H12A, TIMM10, CRTAC1, DHX15, TMEM210, PPP1R18, MCF2L2, KRT15, DHX16,
SEMA5A, ATXN2L, KIAA1328, POTEB3, CHD6, NOG, ZWILCH, DYNLT1, ARPIN-AP3S2, ISYNA1, KBTBD11, TMEM98, ARHGAP6, TMX1, SMARCE1, STON1, MAP3K8, DLGAP1, APOM, SHISA2, DBNDD1, DAXX, PLP2, SFT2D1, CKLF,
AP3D1, CKLF-CMTM1, PPP3CA, TRPV2, EPX, SYT3, CERKL, QPCTL, URGCP-MRPS24, STC1, LMNA, NUPR1, PTGES3, ATP4A, SYNC, FAM110C, TMEM234, FEM1B, TCEAL5, SLC35D3, PCDH10, TBC1D21, HDHD3, CTPS2, PLXNB1,
FAM241B, MTUS1, HNF1A, PLAA, LILRA6, CXCR3, GPR153, GREP1, RPF2, ITIH5, SEL1L3, ROPN1B, SURF1, SURF2, F3, CASZ1, MAPK3, ACVR2A, SERF2, RPH3AL, TMEM130, TRIM47, TMTC4, GGTA1, IPO9,
PRPF38B, IFNGR2, BAG4, SSC5D, SCAI, KCND3, ANPEP, PLXNB3, WDR81, TIMM9, KIAA0586, TNK2, MYO1D, PRX, PLEK2, ZDHHC15, ATP2A3, PDCD6, PLEKHA4, PTPN21, SHOX2, G3BP1, SCN4B, PLA2G7, MATN2,
FLII, EXOC5, AP5M1, SSX2IP, SYPL1, CCDC57, SEMA3D, TATDN1, HES2, ESPN, SLBP, CEBPB, PIP5KL1, FAM219A, SEMA3B, UNCX, MCRIP1, ABO, EIF4E3, BOLA2B, NDUFAF3, FOXN3, CIZ1, UQCC2, MAN1A1,
NPTX2, RPUSD1, SMIM5, KCNN4, TUBB2A, UPK1A, HSPA1A, LGI2, BATF3, ANKRD42-DT, STAT6, CFAP20, IDH3B, STON2, GFRA2, VPS11, CASQ1, CNOT1, COL11A2, ACVR2B, ZNF717, ZFP90, DNAJB8, HERPUD2, TJP3,
HDAC3, RHOG, TREM1, SAMD12, GUCY1A2, CAVIN1, SLC38A2, CIMAP1B, TNFRSF25, NOTCH1, LRP5, MYH11, ABAT, ANKRD29, NOP2, TFEB, IRF2, STX5, CD74, NPC1L1, CCDC85C, MBOAT7, BCL2L11, TXNL4A, PET100,
CATSPERE, TMED1, FOXO6, SLC18A3, LAPTM4A, CNIH3, TPCN2, UNC93B1, NECTIN4, USP34, RNF24, TAF1C, ZNF394, TMED4, LPAR2, ACTR8, TXNL1, WDR7, DUSP16, PQBP1, ANAPC7, SLC7A6OS, PRMT7, ATXN7, XKR5,
TMEM186, FGFR3, ADAMTS20, BCL2L12, ZNF41, HCRT, DYRK3, GRID1, USP32, SLC43A2, MMP1, FAM78B, CHST1, MPDU1, SIVA1, RELL2, MPHOSPH6, SDHB, LOC112694756, FBXL3, POLR2L, TAGLN, REV1, BAIAP3, GGTLC3,
GALNT14, MRC2, BMP8B, MRPL14, VPS4B, TAGLN2, ZFP36, EFS, FZD5, NEURL4, TTC16, TFAP2A, PLA2G6, ZBTB12, SCRN1, STN1, PTPRN, HNRNPLL, NCBP3, S100A5, TAS2R5, NDUFV1, GET4, MMP14, NUMA1,
KDSR-DT, LRRC55, SNCAIP, AK1, UBXN6, DALRD3, TEX22, CYB5R3, PINX1, ZNF83, ANKRD13D, PMEPA1, CSRP2, POLR2J3, CRYZ, LMO2, PKLR, GATA1, EFCAB12, NTNG2, WAS, MLKL, EGR1, ERO1A, DHX58,
LYSMD1, MUC5AC, HTR7, ILF2, B3GNT9, CNN3, UBIAD1, LRP6, PRSS2, LINGO3, CBR1, PROM1, SPIDR, ECEL1, CCDC125, AP1G2, PDCD2, FOXA1, MAF1, PPP4R3A, POC5, ADCY7, CHI3L1, ZNF80, ADAMTS8,
DCP1B, TYROBP, APCDD1L, TMEM269, LINS1, ARMCX6, RNF43, TRPV4, HOGA1, NKAPD1, FNBP1, FAM149A, DSTYK, ERP27, IQCF5, TMED2, RPL6, LIM2, SLC37A4, ZW10, NDRG2, P2RY4, SAP30L, S100A9, LARP7,
EGFLAM, FGR, IGFBP7, KIAA1549L, SLC25A22, NKAIN4, DTNB, CST1, ELOVL7, RNF39, CACNG7, ADGRL1, JPH3, SRGAP2, LYZL6, CEACAM20, CROCC2, MRPS34, RCOR2, OXT, ASPNAT, TONSL, ASB12, ENO1, ADAMTSL5,
TMEM82, SUOX, TENT5C, FKBP8, ZSCAN29, SLC35B3, FXYD4, DCAF1, CLASP2, CD164L2, FRMD4B, LAMTOR1, TOMT, CLTB, S100A7A, CDC20B, ORAI3, CDC25A, FOXB2, BPIFB6, KRT6A, LY6H, CHGB, OBSCN, PLPPR2,
ADAM33, PRSS51, ADRA1B, TMEM74B, MYO1E, PTPRJ, CLDND1, MMP3, XKR4, MAPKAPK2, RFX1, UBL4B, SLC22A6, POU6F1, GRIP2, ABCB10, CARS1, CELA3B, IL27RA, SETD1B, MIPEP, SIGIRR, FBXL13, ABCA5, DDAH2,
CALCR, ADPRS, TLCD2, DBT, MFAP4, CISD3, EVX1, SPACA7, CHCHD6, VEGFB, MIOX, PFKFB4, TTC6, DTX1, CDCA8, BLVRB, ENOX2, ZNF322, MAN1B1, TINF2, SPRR5, ADIRF, SCUBE1, UNC5C, SOAT1,
NR4A2, AP4M1, ZNF285, ZNF180, OMA1, TAF1, TRAF7, AP1B1, JAKMIP2, CRY2, DVL2, MYORG, TUBGCP3, NUTM2E, BEST4, SCARA3, HMCN1, EIF4A3, SPAM1, CENPV, PTGER3, CADM3, PXDN, TM7SF2, FRMPD3,
MTRR, CACNB4, PSMG2, SPIRE1, CDK2AP2, PLXNB2, ZNF16, USP6NL, OXSM, HIBCH, F13A1, UBE3A, SDR42E1, SLC35D4, TIMM22, RBFOX2, DIPK2A, DCHS2, PRMT3, FUT1, FGF21, NPAS4, TCFL5, GATD1, USP48,
HOXC10, IQSEC2, ZNF689, UGT3A1, IL15RA, IFNL1, PDZK1, NFX1, LOXL3, PITPNA, SLC16A8, CCL1, ELF4, HS6ST1, FTMT, ABI1, ULBP3, GATB, TUG1, DGCR2, VDAC2, IRF8, XRCC3, ZFYVE21, UBR2,
FGF11, TPBGL, CERS3, CIAO1, TMEM127, POU3F1, USP22, MCHR1, FTCD, PLA2G2C, TNF, ADAMTS14, DHX36, MRPS15, POLDIP2, MFAP2, SPATA2, RETSAT, DOK5, KLC4, TUT7, SYN2, S100A2, DUSP29, UBQLN4,
VPS4A, ORC4, LYN, SMIM24, GLMP, RTL8C, CDK11A, SDC1, TOX4, GNG4, BAZ1B, SUMF1, OR1A1, RCSD1, ABLIM1, KRI1, NHLH1, SLC7A11, FCHSD2, IGFALS, IFFO2, CHODL, ZNF792, SCGB2A2, TBXT,
SCG3, KAT2A, EZH1, TFF1, GKN1, NIPAL2, SPOCD1, SCARF1, APOC4, BID, LRRC57, PCBD1, SRFBP1, ABCC3, STRN4, C5AR1, CCDC188, USP35, CHRM4, CPSF7, MRPS14, GDF7, FOXE1, FOXA2, SDC4,
PAX7, RILPL2, CBARP, KCNMB3, NEK3, ZBTB46, CCL7, ASPG, MUSK, FOXL3, FHIP1A, CHST9, MYH7B, PALM3, RPP40, KRT80, NCKIPSD, ITPKA, REEP3, ADI1, TVP23A, PDGFA, TXN2, COL5A3, CYP8B1,
WNK3, SHCBP1, ATP5MC2, METRNL, NFRKB, IL2RG, DHCR7, CPAMD8, ELOF1, FBXO32, DCUN1D5, ACAA1, NPIPA6, HLCS, LRRC26, CFAP206, PRICKLE2, MAP1LC3B, TMEM218, PROCA1, CDHR2, KRTAP5-10, BIN2, RAB8A, GIGYF1,
IL4R, EPN1, COG3, PIPOX, SLC10A3, ACSBG1, TMEM59, YARS2, EVA1C, MYO6, RALGPS2, CHRNG, SACK1C, PTDSS1, MYBPH, ISCA2, GAMT, KCNH4, EPG5, BAALC, CCL26, LSMEM2, RAB29, THOP1, PLAUR,
TTR, ERBB3, LRRC14B, THAP8, WDR62, INSYN2B, KIF26B, STIM2, MAGEA6, HNRNPA1, CBX5, DUOX1, FBXO5, TAS1R2, DCAF4, AGER, REM1, ABHD15, SULT1A3, PVALB, EEF2K, LRRC75B, SLC22A2, IPMK, RGS2,
FABP3, TMC8, KLHDC7B, CEACAM21, SPPL2A, NKX2-1, TTC34, SH3BP2, SLC9A1, WNT11, PCGF1, SLC38A8, UBXN7, DAPK3, MNMIP1, KLKB1, CSMD3, WFS1, DMTF1, RMDN3, WDR59, COX6A1, LTC4S, DOCK10, LY6D,
ZDHHC9, OTOF, ENSA, RUNDC3A, STAT3, POU2F2, POU2F3, YWHAH, CCL21, ZNF440, CNPY4, TAF6, SAAL1, C1QTNF1, PRSS33, KCNH3, ACBD3, ZNF512B, CEP72, DPPA5, DEDD, BCORL1, DLX3, ABCB4, GNPNAT1,
CIMIP3, ZNF768, EFNB3, CCDC9B, COL7A1, CYREN, ARHGAP1, SPRED3, ADAMTS1, PLIN4, HOXA9, AP1G1, KRT77, KCNH1, ZNF804B, KDELR2, WDR86, CCR8, COQ3, ANKMY1, ZNF296, MASP2, WNT4, NUCKS1, BTBD2,
PTGR3, SUSD5, CCDC51, TMA7, ADCY1, NAT14, ZNF682, DEFB4A, IGLL1, VEZF1, USP13, IL12A, COPS7B, NAP1L1, SLC5A10, CXXC1, TFF2, PAQR6, ZNF862, KCNQ1, FARS2, P4HA3, LYRM4, TOR1AIP2, CAPRIN1,
ITGBL1, THUMPD1, RGL4, CPXM2, MOAP1, STXBP5, LYSET, PHF21B, PRMT5, WIZ, RPS2, CEACAM4, BEX5, TPTEP2-CSNK1E, RGS17, ASB9, KANK2, FERMT2, HNRNPA2B1, IDH3G, AHNAK, CD81, ANXA11, CDC42BPG, SERTAD1,
PSORS1C2, EPB41L4A, SH2D3C, TP53I3, PCID2, GRIK4, KIF11, IDE, CHKA, CYB5D1, AFG1L, RRS1, PKD1L2, NHERF1, NKRF, CCN5, IGFN1, SMIM44, EPHB2, RNF225, NOL4L, CACNA2D2, PLAAT3, CEND1, TMEM229B,
MATCAP2, NEUROD1, LAMC1, GPR35, ACOD1, MYO1G, TFCP2, MYOZ1, EIF2AK2, SREBF1, WNT3, RSPO3, WNT9B, CFB, SACK1A, CHRAC1, PAX4, CYB561D2, SBK1, DDTL, CD1D, SCO2, CFAP144, NPM3, ZSCAN30,
UBOX5, SLC30A2, RSBN1, CACNA2D4, RHOXF2, CAPN5, ALPL, SEC11A, MARCHF1, PHF2, SF3A2, TBX18, MMS19, SAMD1, ATRNL1, BRD8, KIF20A, KCP, ING3, DUOX2, DUOXA2, SMARCA1, HS3ST4, PSMA7, INSR,
KLF13, RBFOX3, ANXA6, KISS1R, CHRNA4, SOX9, PKDCC, LEFTY2, RSRC1, NDUFAF6, ECI1, GRIFIN, TSPYL4, GH2, PAXX, LINGO1, PRR36, SLC1A7, ZNF596, RASSF1, B3GAT3, CYB561D1, MAP4, KCNC2, SNAI1,
HEATR5A, RBM15, MYOC, ZNF516, DHCR24, SYCE1, MECR, CCDC38, ZNF599, PCYOX1L, SLC12A2, PIK3CB, ZHX3, GBX1, CR1, IL17C, CLIP3, RPS7, GTPBP4, EIF3K, MAP4K1, MIB1, GSTT4, NFKBIB, ZNF343,
ADAMTSL2, TMEM235, LRMDA, HBA2, KLHL13, SLC9A3, DNAAF19, NANOS3, FBXL6, SCGB3A1, TBC1D9, TGOLN2, ATP8B3, NUP93, ITGA2B, OASL, GPBP1, ZMAT4, TMEM129, ESRP1, ASL, GPR68, XPR1, ZNF304, WEE2,
DENND11, PDCD7, ANKS1B, KRT17, PDIA2, EPOP, CYP4F11, ADAM10, GMIP, SYN3, RABL2A, RBM22, CYP2A13, ZC3HAV1L, IL20RA, RPL35, HERC4, HDGFL1, NIT1, PFDN2, FBXL19, ADCY8, ARHGEF40, SCEL, NOP10,
NPIPA8, HYCC1, PHF13, SAFB, NKX6-3, FBXO48, GCDH, ADM2, PRRT1, GJB3, ABLIM2, ENTPD2, FLNC, IER3IP1, TSEN15, GRIA3, JAZF1, RFX7, EPHA2, GRM8, IMPDH2, AKIRIN2, FBXO9, RALY, ATP9A,
FUT7, STAT5B, RINT1, RTN2, UBXN11, CYP51A1, IGF2, CHURC1, ANKRD18A, OGA, SACK1E, SLC39A11, CD79B, SMCO4, QNG1, CD209, EDEM3, STX18, RNF227, SLC22A11, CHTF18, CDYL, ITGA11, UXS1, FARSA,
EDA2R, ZFYVE1, LRRC3C, SCART1, TTF2, ACD, LRRC3, PARP11, UNC13C, METTL16, CES4A, HSPB7, ZNF74, NSMAF, NUTM1, GPX2, ITGA4, FIGNL1, TP53, ETV3, DCDC2C, MCPH1, PSD3, MRPL41, GADD45B,
FAM76B, SPATA13, KANK3, CHAMP1, SRXN1, HSPE1-MOB4, KIF3C, JAK1, AAGAB, ALDH18A1, FAM47B, BEND2, PIH1D1, FOXJ3, RPS19, COASY, RING1, EEF1AKMT4-ECE2, RCAN3, NPPA, ZNF44, MEX3B, TNNT2, TNFRSF13C, FBRSL1,
COPZ1, ELL3, CIMAP3, KCTD9, ESRRG, PIGR, SYNE3, NADK, MYEF2, SLC12A1, ITM2C, SEL1L2, TSEN34, MIA, LRRC45, B3GAT1, TNFRSF10B, ENAH, GDPD3, CMPK2, SRPK3, PVALEF, HRH3, TFRC, MCTP1,
ZFP57, MATN1, NKAIN3, ADGRG3, TMEM184B, CASP2, PCNX3, TK2, NCR2, PLSCR1, IFT70A, AGA-DT, CTIF, PRDM8, RNF228, H2BC15, CAV3, RMI1, KANSL1, FNDC5, CTSZ, KCNH6, DGCR6L, LIN54, TRAPPC12,
LTK, GRIK3, ZNF212, ZBTB7A, LLGL1, GRIN2A, LRR1, LRCH1, GNL1, JMJD4, AJAP1, HSPH1, NEDD8, NEDD8-MDP1, XKR6, LPCAT4, NAPSA, ZNF808, RNF103-CHMP3, ZC3H15, ZFP28, PROX1, RRAGC, CDK5RAP2, RGS19,
OPRL1, SEBOX, GSTT2, AEBP1, MYD88, SGO2, MYL3, FAT1, LCNL1, SOX1, CHKB, SH2B3, STK10, RBBP7, HCN3, FAF1, STX1A, PRDM10, DTX2, SLC26A9, PCDH1, TRIM52, RCC1L, BCAP31, GPHA2,
PSD2, RASL10B, COG2, ERI3, MAP2K2, CLPTM1L, MYO19, PPP2R1A, DDX39A, KAT2B, PDIA4, CARD16, PACS1, SLITRK4, PRM3, NUP98, PGAP2, RCBTB1, RNF7, PITPNC1, CORO2B, GPRC5A, ACTR6, HOXA13, SCRT2,
EFTUD2, GOLGA3, XYLT2, TMEM33, PINLYP, HAO2, SACK1B, AUTS2, ZNF605, CHFR, MRGPRG, HOXD12, PUSL1, DGKD, SMAGP, SMIM17, VCP, KIF19, AQP12B, LRRC34, ILDR1, WNT7B, DOLPP1, NONO, MTMR11,
SNAPC4, SPHK1, SULF1, TMEM176B, AGPAT1, IRS1, AGAP5, PTGER4, PROC, SPPL3, ERP44, BCLAF3, SLFNL1, SH3BP1, SNTG2, SPEF2, POLN, HAUS3, SMYD4, MYCBP, SHANK2, ATP10A, UNKL, COMP, RSPH10B,
IFT52, RALGAPA2, PHTF2, UROD, RPP21, AOC3, MYBL2, LPAR1, ZAP70, SLC15A1, NME3, LAMB3, OTOA, TOE1, CBFA2T2, CDKN1B, TBX6, CNOT12, UHRF2, TCEAL8, SLC1A5, RALGDS, H2BK1, SYTL2, DNASE1,
SLX4, GFER, TIE1, TM9SF1, MMP23B, MAPK8IP2, MUC5B, DOCK9, PNMA5, PIP5K1B, MAP7D2, TMEM175, FAM78A, TMEM121, F2RL3, MED9, APOBEC2, USP51, GFPT2, PTPRG, ELL2, YRDC, TNFRSF18, SLC38A7, DUSP13A,
HIVEP3, CTTN, AMFR, XKR8, TRA2B, CSRP1, MAD2L2, POLR1A, CA9, DOK4, RIPK2, RFX2, SAXO3, KCNK17, TOP3B, ATP5PD, MT1B, ABHD11, LRRC14, RECQL4, DPCD, C2CD4C, GAD2, RABAC1, HOXC8,
PSG9, SLC32A1, ABCA3, GRIN2B, HSPBP1, PSG7, ATRX, PEA15, ATP6V1A, DNMT3A, AXIN1, RNPS1, INKA1, ARL10, UBTD2, SYT7, OBSL1, SLC25A18, PARS2, CDYL2, ARFGEF1, HECTD3, FBXW4, FXYD2, MSANTD4

Link: https://ncbi.nlm.nih.gov/gene/286075
